Organism: Xenopus tropicalis
Source: Alliance of Genome Resources disease annotations
Evidence codes: IEA electronic annotation

Associated genes (1):
- smchd1 (structural maintenance of chromosomes flexible hinge domain containing 1): implicated via orthology, IEA based on smchd1 (Dre)

Further genes annotated to more specific terms (1):
- txnl4a (thioredoxin like 4A)

Disease: choanal atresia
A congenital abnormality that is characterized by a blocked CHOANAE, the opening between the nose and the NASOPHARYNX. Blockage can be unilateral or bilateral; bony or membranous.
Identifier: DOID:9574
Synonyms: atresia of nares; choanal atresias; imperforate nares
Parent terms: is a nasal cavity disease; is a Respiratory System Abnormalities
Child terms with annotated genes: Burn-McKeown syndrome (1)
